Set: pcsk7
Organism: Homo sapiens
Source: Harmonizome dataset GeneRIF Biological Term Annotations
Set type: biological term
Association: gene-biological term associations from literature-supported statements describing functions of genes
Measurement: association by literature curation
proprotein convertase subtilisin/kexin type 7. This gene encodes a member of the subtilisin-like proprotein convertase family, which includes proteases that process protein and peptide precursors trafficking through regulated or constitutive branches of the secretory pathway. It encodes a type 1 membrane bound protease that is expressed in many tissues, including neuroendocrine, liver, gut, and brain. The encoded protein undergoes an initial autocatalytic processing event in the ER and then sorts to the trans-Golgi network through endosomes where a second autocatalytic event takes place and the catalytic activity is acquired. This gene encodes one of the seven basic amino acid-specific members which cleave their substrates at single or paired basic residues. It can process proalbumin and is thought to be responsible for the activation of HIV envelope glycoproteins gp160 and gp140. This gene has been implicated in the transcriptional regulation of housekeeping genes and plays a role in the regulation of iron metabolism. A t(11;14)(q23;q32) chromosome translocation associated with B-cell lymphoma occurs between this gene and its inverted counterpart. [provided by RefSeq, Feb 2014] (NCBI Entrez Gene Database, 9159)

Genes (3):
- HFE (homeostatic iron regulator)
- PCSK7 (proprotein convertase subtilisin/kexin type 7)
- TFRC (transferrin receptor)
